Organism: Rattus norvegicus
Source: Gene Ontology annotations
Aspect: biological process
Evidence codes: ISO sequence orthology; ISS sequence or structural similarity

Genes annotated directly (1):
- Plaat3 (phospholipase A and acyltransferase 3): involved in, ISS; ISO

Further genes annotated to more specific terms (7):
Pafah1b1, Dctn1, Padi4, Atr, Akap8l, Ndel1, Cdk1

GO term: membrane disassembly
The controlled breakdown of any cell membrane in the context of a normal process such as autophagy.
Identifier: GO:0030397
Synonyms: membrane breakdown; membrane catabolism; membrane degradation
Parent terms: is a cellular component disassembly; is a membrane organization
Child terms with annotated genes: nuclear membrane disassembly (7)
